Organism: Homo sapiens
Source: Enrichr library Jensen TISSUES
Set type: genes or proteins expressed in a tissue or cell type
Resource: http://tissues.jensenlab.org/

Genes (34):
- ACRV1 (acrosomal vesicle protein 1)
- ACTR3 (actin related protein 3)
- AFDN (afadin, adherens junction formation factor)
- CDH17 (cadherin 17)
- CDH2 (cadherin 2)
- CLDN11 (claudin 11)
- CLU (clusterin)
- CTNNB1 (catenin beta 1)
- CTSL (cathepsin L)
- CTTN (cortactin)
- DYNC1LI2 (dynein cytoplasmic 1 light intermediate chain 2)
- EPS8 (EGFR pathway substrate 8, signaling adaptor)
- ESPN (espin)
- F11R (F11 receptor)
- FSHR (follicle stimulating hormone receptor)
- GJA1 (gap junction protein alpha 1)
- MAPRE1 (microtubule associated protein RP/EB family member 1)
- MTMR2 (myotubularin related protein 2)
- NECTIN1 (nectin cell adhesion molecule 1)
- NECTIN2 (nectin cell adhesion molecule 2)
- NECTIN3 (nectin cell adhesion molecule 3)
- OCLN (occludin)
- PALLD (palladin, cytoskeletal associated protein)
- PLA2G2C (phospholipase A2 group IIC)
- PWAR5 (Prader Willi/Angelman region RNA 5)
- SHBG (sex hormone binding globulin)
- SHKBP1 (SH3KBP1 binding protein 1)
- SPATA20 (spermatogenesis associated 20)
- SPEF1 (sperm flagellar and cilia associated 1)
- TF (transferrin)
- TGFB3 (transforming growth factor beta 3)
- TJP1 (tight junction protein 1)
- VCY1B (variable charge Y-linked 1B)
- YES1 (YES proto-oncogene 1, Src family tyrosine kinase)

Set: Seminiferous_epithelium
